FOXH1 (forkhead box H1)
Homo sapiens, ChEA3 tissue library, all tissues

Content: genes co-expressed with the factor in samples of this tissue

Co-expressed genes (300):
ZSCAN10, POU5F1, CLDN6, CYP2S1, VRTN, SLC7A3, C13orf42, HHLA1, LIN28A, SEPHS1, RBPMS2, TENT5B, ZFP42, ABHD12B, LRRK1, SEMA6A, PRDM14, PHC1, TRIM71, PODXL, HES3, DNMT3B, LARGE2, CNMD, FZD7,
HSBP1, EPHA1, TCF7L1, MAP2K6, ACVR2B, ARID3B, USP44, CBS, JARID2, LRRN1, TERF1, SALL2, RP11-240B13.2, RPL39L, LOC102724560, SNRPGP14, GOLGA2P2Y, CECR2, CRIPTO, L1TD1, GPC4, DPPA4, NANOG, SLC16A1, MTA3,
RP11-12A20.4, FGFR1, CLN8, KIAA0408, POT1, PHC1P1, NLGN4X, CD24, APELA, POLR3G, LARP7, KNOP1, RCOR2, JADE1, GABRB3, RCC2, VASH2, NLN, RND2, CARHSP1, PLA2G3, FOXI3, TUNAR, TEAD2, HMGB3,
KLRG2, FBN3, PSIP1, PAICSP4, MAD2L2, TRIML2, POU5F1B, GPR176, SNRPN, STMN2, ZIC5, CELF4, IGF2BP1, IGF2BP3, FOXD3, CTBP2, RAB15, QSER1, FLVCR1, AKIRIN1, EPHX3, TDRP, LINGO1, FAM133B, FAM124A,
MED19, DAQB-143M3.10, TPSG1, SALL4, NDUFS5, KHDRBS3, SBK1, RBFOX2, XXBAC-BCX105D18.9, UTF1, PCGF2, DNMT3A, SNRPF, RP11-182J1.14, NKAIN1, SCGB3A2, KIF26A, CELF5, NASP, HIC2, DRC5, NDN, PCDH1, MIS18A, UGP2,
TCOF1, CBX2, LAPTM4B, CACNG7, COX7C, SEZ6L2, FAM222B, NODAL, LIN28B, SSB, PPT2-EGFL8, C6orf132, FOXA3, MRPS26, PLCXD1, COX7A2, SPPL3, SLIRP, RBM25, PALM3, CDC25A, TIMM13, GAP43, FGF4, OLFM2,
RBPMS, LRAT, TIMM44, ZNF462, GLDC, COL26A1, CSMD3, F11R, NANOGP8, CRIPTO3, CHST8, RRAS2, AP1M2, SFRP1, TCEAL2, PIF1, FKBP3, SOX21, NR6A1, HOMER1, PWWP2A, ERVMER34-1, PFDN4, TET1, SELENOW,
SMARCC1, LPAR2, MYH10, ARID3A, TYRO3, ANKRD18CP, N4BP3, TEAD4, SSBP3, EMX1, NDUFA12, NSMCE3, VANGL2, LAMTOR5, SMPDL3B, NKX1-2, TNRC6A, ATP5MK, SARNP, UCHL1, DALRD3, ALDH7A1, MSANTD3-TMEFF1, MT-CO2, KIF5C,
NBR2, NOX1, MMACHC, SINHCAF, ZNF428, HMGA1, AC025335.1, IGF2BP2, TBCA, PCDHA12, POLR1G, PAWR, GLB1L3, LHFPL4, IGLON5, ZNF208, CAMK2N2, KLHDC7A, GNAL, ZNF423, ZIC2, PHGDH, ATP8A2, CIB2, PFAS,
ZNF101, RP11-382A20.3, ALPL, ALPG, MINDY2, SPINK9, TCEAL5, TMEM97, AASS, SMO, ERG28, BEX3, LRRC75B, CTSV, MFGE8, SOX12, G6PC3, NSUN5P2, PELP1, DPYSL3, C2CD4C, GRTP1, NALF2, MSH2, RP11-486M3.3,
PANK1, PRDX1, HESX1, C11orf98, PGM2L1, TXNDC17, ADAMTS19, H3-3A, HNRNPD, KRTCAP3, SLC7A8, TRIM24, COXFA4, NXN, GFY, HIP1, ZMYND8, EIF2S2, ZNF232, AIF1L, ITGA6, SNAPC4, FAM184A, PBX1, HELLS,
MEX3A, RP11-640N20.6, ZNF48, CRIP3, QPRT, DNMT3L, ZNF281, PAICS, ZDHHC22, COX6A1, SOX2, FKBP1B, HSPE1, DBN1, GINS4, SEMA4C, OIP5, BEND4, RAD9A, OAZ2, B3GNT7, GDAP1L1, SARS2, MGST1, GPC2
